mdamb231
Homo sapiens, Harmonizome dataset GeneRIF Biological Term Annotations

Set type: biological term
Association: gene-biological term associations from literature-supported statements describing functions of genes
Measurement: association by literature curation

Genes (177):
RARA RHOBTB2 KISS1R ST6GALNAC1 PIK3R1 DLX5 CXADR H2AZ1 BCL2L12 UGT8 TWIST1 ARRB2 GIPC1 GRK2 MAPK14 ITGB3 ST8SIA1 CD151 SAT1 STAT5B SEMA3A RXRA BCL2 SLC2A1 PPARG
CA12 MMP1 PIN1 MAP2K5 HGF GRN CERS2 MMP14 RHOA PLD2 PPARA MTOR IGF1R LRP8 RPS6KA5 MRTFB CCL20 SMOX PTGS2 ESR1 MIR10B SFRP1 NSD3 TXN CDH5
SEMA3D RHOC AGTR1 ZEB1 ATP2C1 STAT3 FOXC1 HIF1A PPP1R13B ATF3 PFN1 EGF PPFIBP2 NFKB1 EPHA1 WASF3 HLA-G CXCR4 NELL2 AKT1 TNFSF14 EGFR MTA1 TNFRSF10B CHKA
PIWIL4 DIRAS3 SRF EPHB6 CD24 DDR1 TFF1 GATA3 SLC9A1 PLEKHG6 IL32 LEP FOSL1 BMP6 CXCL12 HIC1 JAK3 TUBB3 ARRB1 VLDLR EPHA2 ARF1 MIR429 SRC CDH4
TNFSF10 MAP3K8 RAC1 MMP2 ITGB1 TGFB1 VEGFA ICAM1 MRTFA PLAUR SDC1 NME1 DLX6 EGLN1 SCN5A SEMA3G CCL2 TSPO MAPK1 MYH9 WASF2 MMP9 GRPR TNFSF11 VEGFC
AIF1 SNAI1 AKT2 E2F1 RAPGEF1 TFPI GNL3 PIK3CG VASP CTTN RECK TP53INP1 SOCS7 TLR2 PTEN CCND1 KIF5B CCN2 THBS1 ARHGDIA MIR155 LEPR ID1 DLX2 STAT5A
MMP11 WNT1 ROCK1 RAB17 PCSK6 MAPK3 NEWENTRY PECAM1 TIMP1 TSHZ3 NUAK1 MET PTHLH CRABP2 CA9 TNFRSF10A TNF PLAU RPS6KA4 FA2H TSHZ2 BMP2 CDKN1A SEMA3F CSNK2A1
PIK3R6 PDGFB
